# MP:0002459 abnormal B cell physiology

Organism: Mus musculus
Source: Enrichr library MGI Mammalian Phenotype 2017
Set type: genes associated with a phenotype

Genes (91):
Il2ra, CMAHP, Cd72, Mtor, Grk6, Dock10, Bcl3, Abl1, Bcl6, Mir155, Marchf1, Cd22, Arhgef6, Ltbr, Spns2, Syk, Pik3cd, Ciita, Bad, Stk4, Cd79b, Bcl2, Ms4a1, Polh, Prkdc,
Tnfsf13b, Foxp3, Rhbdf2, Pax5, Pparg, Cxcl13, Cd19, Polq, Inpp5d, Btk, Sphk2, HLA-DQB1, Prps2, Nfatc1, Nfkb1, Stat6, Was, Ticam1, S1pr1, Bach2, Sac3d1, Itga4, Gpr183, Ptpn22, Jchain,
Rras2, Scarf1, Lbr, Mxd1, Bcl2l11, Foxp1, Tnfrsf13c, Elf1, Cr2, Ctss, Cd79a, Ip6k2, S1pr3, Mtss1, Ifng, Madcam1, Tlr3, Plcg2, Bst1, Plcl2, Tbc1d10c, Cyld, Il6st, Sash3, Havcr1,
Nfatc2, Igk-J, Hcls1, Tlr9, Cxcr4, Ccr7, Chuk, Sh3bp2, Ikbkb, Ighm, Ccr6, Timd4, Lyn, Irf4, Sppl2a, Rag2
